Organism: Homo sapiens
Source: miEAA, NPInter mature

microRNAs (5):
hsa-miR-33b-3p, hsa-miR-506-3p, hsa-miR-613, hsa-miR-33a-3p, hsa-miR-224-5p

microRNA set: RP11-242D8.1
